# carbon monoxide binding

Organism: Canis lupus familiaris
Source: Gene Ontology annotations
Aspect: molecular function
Evidence codes: IEA electronic annotation

Binding to carbon monoxide (CO).

Genes annotated directly (2):
- CBS (cystathionine beta-synthase): enables, IEA
- CYGB (cytoglobin): enables, IEA

Identifier: GO:0070025
Synonyms: CO binding
Parent terms: is a small molecule binding
